peptidyl-glutamic acid carboxylation (GO:0017187)
Homo sapiens, miEAA, GO Annotations indirect mature

microRNAs (190):
hsa-miR-7703 hsa-miR-548bb-3p hsa-miR-145-3p hsa-miR-3686 hsa-miR-3664-3p hsa-miR-320a-3p hsa-miR-769-5p hsa-miR-6500-5p hsa-miR-548j-3p hsa-miR-887-5p hsa-miR-4661-5p hsa-miR-3689b-3p hsa-miR-1247-3p hsa-miR-3179 hsa-miR-548z hsa-miR-548aq-3p hsa-miR-6807-5p hsa-miR-221-5p hsa-miR-6516-5p hsa-miR-3165 hsa-miR-664a-5p hsa-miR-4766-3p hsa-miR-652-3p hsa-miR-122b-3p hsa-miR-6874-5p
hsa-miR-3908 hsa-miR-3149 hsa-miR-3613-3p hsa-miR-326 hsa-miR-19b-1-5p hsa-miR-580-3p hsa-miR-4775 hsa-miR-558 hsa-miR-4786-5p hsa-miR-3942-5p hsa-miR-548am-3p hsa-miR-455-3p hsa-miR-4284 hsa-miR-1273h-5p hsa-miR-3190-3p hsa-miR-505-3p hsa-miR-3925-5p hsa-miR-149-3p hsa-miR-6780a-5p hsa-miR-1257 hsa-miR-5582-3p hsa-miR-4728-5p hsa-miR-3154 hsa-miR-466 hsa-miR-16-5p
hsa-miR-4703-5p hsa-miR-758-5p hsa-miR-3934-5p hsa-miR-552-3p hsa-miR-6771-3p hsa-miR-186-5p hsa-miR-376b-5p hsa-miR-3936 hsa-miR-4789-5p hsa-miR-6511a-5p hsa-miR-6785-5p hsa-miR-656-5p hsa-miR-4695-5p hsa-miR-6788-5p hsa-miR-4433a-3p hsa-miR-3611 hsa-miR-6799-5p hsa-miR-3612 hsa-miR-6883-5p hsa-miR-129-1-3p hsa-miR-6849-3p hsa-miR-1199-5p hsa-miR-140-3p hsa-miR-8073 hsa-miR-363-3p
hsa-miR-548h-3p hsa-miR-665 hsa-miR-30c-1-3p hsa-miR-4768-3p hsa-miR-6770-5p hsa-miR-4735-5p hsa-miR-510-5p hsa-miR-6086 hsa-miR-367-3p hsa-miR-3689a-3p hsa-miR-4736 hsa-miR-4743-3p hsa-miR-4738-3p hsa-miR-302c-5p hsa-miR-7106-5p hsa-miR-133a-3p hsa-miR-124-3p hsa-miR-129-2-3p hsa-miR-564 hsa-miR-590-3p hsa-miR-4776-3p hsa-miR-4327 hsa-miR-1264 hsa-miR-302b-5p hsa-miR-3665
hsa-miR-484 hsa-miR-30c-2-3p hsa-miR-4325 hsa-miR-4742-3p hsa-miR-7151-3p hsa-miR-6513-5p hsa-miR-6779-5p hsa-miR-548ae-3p hsa-miR-1827 hsa-miR-6504-3p hsa-miR-377-5p hsa-miR-193b-5p hsa-miR-3926 hsa-miR-6089 hsa-miR-4537 hsa-miR-6880-5p hsa-miR-3689d hsa-miR-6808-5p hsa-miR-3621 hsa-miR-1228-3p hsa-miR-2467-3p hsa-miR-6872-3p hsa-miR-6499-3p hsa-miR-6840-3p hsa-miR-6851-5p
hsa-miR-4722-5p hsa-miR-548d-3p hsa-miR-3689c hsa-miR-21-3p hsa-miR-450a-1-3p hsa-miR-8055 hsa-miR-383-3p hsa-miR-24-3p hsa-miR-4633-3p hsa-miR-4643 hsa-miR-6512-5p hsa-miR-6893-5p hsa-miR-4257 hsa-miR-4659a-5p hsa-miR-548x-3p hsa-miR-32-5p hsa-miR-3133 hsa-miR-370-3p hsa-miR-6832-5p hsa-miR-548ac hsa-miR-449b-3p hsa-miR-3714 hsa-miR-6077 hsa-miR-19b-2-5p hsa-miR-3160-3p
hsa-miR-3975 hsa-miR-548aj-3p hsa-miR-650 hsa-miR-1910-3p hsa-miR-25-3p hsa-miR-7-5p hsa-miR-302d-5p hsa-miR-367-5p hsa-miR-3155b hsa-miR-6134 hsa-miR-548ah-3p hsa-miR-4789-3p hsa-miR-342-3p hsa-miR-3974 hsa-miR-6789-3p hsa-miR-512-5p hsa-miR-6893-3p hsa-miR-552-5p hsa-miR-19a-5p hsa-miR-3155a hsa-miR-92b-3p hsa-miR-30b-3p hsa-miR-548s hsa-miR-4652-3p hsa-miR-3122
hsa-miR-3123 hsa-miR-3913-5p hsa-miR-7977 hsa-miR-4659b-5p hsa-miR-1267 hsa-miR-6882-5p hsa-miR-6751-3p hsa-miR-92a-3p hsa-miR-5590-5p hsa-miR-3190-5p hsa-miR-940 hsa-miR-411-5p hsa-miR-4794 hsa-miR-4328 hsa-miR-376c-5p
